Seckel syndrome 7
Rattus norvegicus, Alliance of Genome Resources disease annotations

A Seckel syndrome that has material basis in compound heterozygous mutation in the NIN gene on chromosome 14q22.

Identifier: DOID:0070011
Synonyms: NIN-RELATED CONDITION; SCKL7
Parent terms: is a Seckel syndrome
Evidence codes: IEA electronic annotation

Associated genes (1):
- Nin (ninein): implicated via orthology, IEA based on NIN (Hsa)
